Parietal progenitor cell, Stomach
Homo sapiens, CellMarker 2.0

Papers: Tracing the temporal-spatial transcriptome landscapes of the human fetal digestive tract using single-cell RNA-sequencing. Nature cell biology 2018 (PMID 29802404)
Tissue: Stomach
Condition: normal

Marker genes (7):
- ANXA1 (annexin A1): single-cell sequencing (PMID 29802404)
- FGD5 (FYVE, RhoGEF and PH domain containing 5): single-cell sequencing (PMID 29802404)
- CFH (complement factor H): single-cell sequencing (PMID 29802404)
- FKBP14 (FKBP prolyl isomerase 14): single-cell sequencing (PMID 29802404)
- HBB (hemoglobin subunit beta): single-cell sequencing (PMID 29802404)
- KERA (keratocan): single-cell sequencing (PMID 29802404)
- H6PD (hexose-6-phosphate dehydrogenase/glucose 1-dehydrogenase): single-cell sequencing (PMID 29802404)
